# ZNF2 (zinc finger protein 2)

Organism: Homo sapiens
Source: ChEA3 tissue library, adipose
Content: genes co-expressed with the factor in samples of this tissue

Co-expressed genes (300):
POLR1C, WDR25, GLMN, TSLIG1, PSTPIP2, DCPS, TRAF3IP2, CCDC157, PCGF1, AKAP3, ATP5MF-PTCD1, TRIM32, CDKL4, ZMYND10, ZNF285, ZNF786, CPS1, MRPL39, RP11-756P10.3, ZNF625, TP53, CEP85, QNG1, ZNF200, AC004076.9,
RP11-553P9.1, BPNT1, E2F5, AGBL2, LAMB4, WDR12, APC2, ZNF222, ARGFXP1, MED19, RP11-80H18.3, ZNF143, MKRN9P, TBCCD1, LIN52, ZNF492, NDE1, MRPS22, VPS50, TUBBP1, MRPL47, EEF1A1P25, CEP19, ABCB7, PUSL1,
RNF215, TTC39B, AKNAD1, STYXL1, RP11-101E3.5, FBXO36, MRPS10, TMEM239, AC068533.7, RTL10, PSMC1P2, CSPG5, TOE1, TRMT61B, TPI1P1, EEF1A1P33, UTP6, AICDA, RP1-296G17.3, SUPV3L1, RBBP5, CASP6, NAIF1, HYLS1, FTH1P7,
RP11-234A1.1, OPRK1, DAW1, RP1-34L19.1, SERBP1P5, MRM3, TBC1D7, LARS1, LPAR3, ZNF576, LCA5L, ZNF547, LRRC19, PRPF4, MIP, CFAP107, MIMS1, DCP1B, RPS13P2, CRB1, CABYR, RP11-548H18.2, KRABD1, NHEJ1, CMB9-22P13.1,
CA14, LSM11, VPS33A, POU2F3, RBFOX3, TG, RBM22P2, USP27X, CYP51A1P2, RIT1, RNF39, TOR2A, WBP2NL, NKX3-1, KB-1980E6.2, MEIOSIN, CTB-60B18.10, ADD2, NOL4, RPS7P1, ZNF568, AUNIP, NEUROD1, AC074141.3, RPS4XP13,
STPG2, FAM74A4, RPL7P10, ARMC7, CNOT9, WDR83, RNASEH1, AC008686.1, RP11-451G4.2, NIFKP4, EPHX4, NR6A1, MRPL17, AC012454.4, ZYG11A, C10orf67, TPT1P4, LIPT2, ZSCAN20, UNC93B3, GDF11, RP11-356C4.6, RP3-347M6.2, ABC13-47656900H15.1, AP000357.4,
RP11-694O4.1, Z69890.1, RP11-571F15.3, IL1RAPL1, LRRC2, ME2, SWSAP1, SERPIND1, RP11-525E9.1, CTD-2017C7.3, TNIP3, TAGLN2P1, TNRC18P3, THRAP3P1, RP11-603J24.7, TUBBP2, KRTAP5-4, ZNF221, ABC7-42418200C9.1, OR7E55P, RP11-179A10.2, OR7E21P, UBE2V1P9, TATDN2P3, RP3-455H14.1,
PTGES3P3, HTATSF1P1, RP11-159K7.1, SLC35G3, OTUD4P1, MDGA2, MTRF1LP2, RP5-928E24.4, MKI67P1, MRPL52, STK33P1, TBC1D3JP, PRAMEF17, YBX2P1, AC009948.7, RP11-349G13.3, TNFSF15, PHF5AP1, OR7E148P, HMGN1P30, CACNA1E, RP11-375N9.2, CCDC62, DNAJC19P1, MTRNR2L7,
OR4F6, BEND2, SEC63P2, CH507-42P11.1, RP11-109N23.5, RPL6P2, EEF1A1P31, CBX1P2, MIX23, BRD7P1, CCDC167, SLC13A1, METTL2A, FBXO22, FDXACB1, CCNL2P1, GCNT3, WI2-89927D4.1, RP4-673D20.6, EEF1A1P11, SUGCT, RP11-15G8.1, FANCD2, DDX47, ZNF74,
RPL7P21, DRP2, RDH11, AC083899.1, SMAGP, B3GALT1, HSF2BP, NME6, PEAK3, CFAP20DC, RP11-567O18.1, ZNF346, PGAM5, TCFL5, TIMM50, GDE1, SMIM18, GJA1P1, KRT77, RP11-680E19.1, RBM34, MASTL, RRP36, ZNF530, AANAT,
AC140076.1, ALG1L1P, DIABLO, PRMT1, ZNF48, STXBP4, FTH1P11, SAAL1, TERF2, NLGN3, RBMXP4, GMPPA, CHURC1-FNTB, FRRS1, GBA3, RP11-423E7.1, AC005752.10, DPY19L2P3, TAS2R3, NUCLEOLINP1, NRBF2P5, NUDT19, UBTFL11, GP1BA, TRABD2A,
AC138517.6, DYRK4, RPL7P9, AOC1, ZBTB49, MTCO3P11, RP1-179N16.3, MSX1, OGFOD1, SERAC1, HUS1, CCNB1IP1, RPS27L, C17orf67, CENPUP2, ENOX1, TMEM105, ATP8A2, FTOP1, SLC36A2, SNRPD2, SPA17, AL031664.1, ZNF876P, TAT
